Organism: Homo sapiens
Source: ChEA3 tissue library, hematopoietic
Content: genes co-expressed with the factor in samples of this tissue

Co-expressed genes (300):
RP11-288H12.3, ELK2BP, CTC-412M14.5, LDHAP2, YOD1, NID2, PSMC1P4, RP11-106J23.1, AL355480.4, RP11-572F4.1, RABGEF1, PSMC1P9, CRYBG2, BNIP3P39, RP11-360D2.2, HNRNPA1P28, RP3-453I5.2, RP11-712B9.6, MBD5, PCK1, ZNF726, SPATA21, RP11-268I9.1, HIF1A, LRR1,
APPBP2, HLA-DMA, CEBPG, RP11-234A1.1, ZNF283, RPL7P36, ARID2, PDZD11, NPFFR1, SEPTIN7P3, ARSB, NSFP1, RPL21P134, C1QTNF2, RP11-12J10.3, SPDYA, PTBP2, FNIP1, MCMDC2, HAVCR2, TUBGCP2, GBP6, ATP6V0D2, LDHAL6DP, XXBAC-BPG541D20.6,
CCDC38, RP5-961K14.2, RP11-521C10.1, GABPB1, IAH1, PSMC1P3, RP11-548H18.2, NDUFB9P3, RPL21P11, RAD51AP1P1, NR2E3, RPL7P50, ARHGEF4, PDZK1, DOCK7, RP13-198D9.4, HAP1, RP11-467L13.5, SERPINF1, TTC22, TRBV24OR9-2, EEF1A1P6, IFITM3, CCT6P4, MAS1,
XXBAC-BCX360G3.2, XXBAC-BPG554J19.2, PRR27, CCNT1, FRMD1, FCSK, SEPTIN7P2, BECN1P2, KCTD19, PIGR, NPM1P34, AL049794.1, CDKN1C, RP11-631M6.2, ZNF843, RP11-597G23.1, NPAP1P2, RPL7P6, RPL7P32, WBP2NL, MOGAT3, PCDHGB8P, SLC28A2, CCDC27, TMED6,
ARSF, EEF1A1P8, AC009784.4, WTAP, ASPHD2, ST8SIA1, PPP1CB, CDS2, SDHAF4, RPL7P23, RPL7P9, RPS3AP26, FAM30C, GRAMD2A, RP11-453D21.1, MEFV, SLC51A, PGCKA1, SELENOT, FBXO32, RPL7P1, AC104308.2, SAMD7, MIDEAS, RP11-33I11.3,
CEP126, RAB26, RPL15P3, RP11-15G8.1, LRRC74B, FTLP10, ABCB5, ADAMTS7P4, HNRNPH1, KCNC2, CTD-2192J16.15, EEF1A1P4, KIRREL3, APPL1, EEF1A1P9, RO60, RAB42, CTRC, RGPD5, MYO5C, EEF1A1P13, UNC13A, RP1-278E11.3, CCDC160, STAC2,
APOA2, TES, RPS3AP6, NEURL1, DPF1, SLC1A2, MKRN9P, FRG2, RPS3AP5, TMEM191C, MACROD2, DUX4L9, G6PC1, RP11-1085N6.1, PHIP, GGT6, PPARGC1B, ARHGDIG, DENND2A, RP11-544A12.5, CIART, EEF1A1P11, RP5-994D16.11, EEF1A1P19, LRRC56,
SARDH, RP11-23E10.4, TCF23, SYP, PRKN, SAMD5, ZNF382, GS1-114I9.3, MOBP, DCBLD1, A1BG, SLC29A4, LRRC37A9P, RP11-16F15.2, ZNF518A, CTD-2377D24.2, RPL7P53, SYT17, UIMC1, MATN2, RPL7P37, RPL7P26, AC005251.3, RP11-229P13.2, ADAM28,
AC073657.1, SSC5D, IQANK1, REXO2, AC007969.5, RPL7P10, CYP7B1, TEKT2, PPP3CA, APOL2, GTF2IRD1P1, HFE, GPLD1, C1orf56, NECTIN4, HAMP, AC010468.1, CCDC24, CIBAR1P2, RAG2, ABHD1, HRH1, MYH7B, MLLT3, CDC42SE2,
LUZP6, RP11-347C12.1, CTC-287O8.1, CTD-2063L20.1, SYNPO2L, TOR1AIP2, RP11-100N21.1, FAM153CP, RPL7P44, H3-5, RIMS2, TSLIG3C, MITD1, SIGLEC10, PHACTR1, ACOXL, STK33P1, TMCC1, LILRB1, RPL7P33, RP11-15E18.5, RPS11P7, MRPS11, RPLP0P2, RP11-253E3.1,
MPPED2, RP11-290L7.5, PBLD, PRSS27, RP11-428P16.3, TSPYL5, FFAR2, RP11-32A1.2, RP11-492M23.2, RPL21P131, RP11-355O1.7, AC016712.1, GINM1, GIMAP2, MIER1, GLYATL2, SSTR2, RP11-21C4.4, ZNF462, XXBAC-BCX105G6.12, MTSS1, GPX2, EEF1A1P21, ZNF969P, CRYGS,
RPL3P2, ERN2, MYOM1, RP11-267J23.1, EEF1B2P6, CPT1C, SRGAP3, HACE1, RP11-382D8.5, KCNK3, POPDC1, TBX4, HSPA2, CHMP4C, AP005901.1, SLC1A6, RP11-452D2.2, KIF19, TNRC6B, ZNF487, AC079250.1, RP11-50D9.1, RPL12P8, AC009967.3, LGI1

Transcription factor: TCF7L2 (transcription factor 7 like 2)
